Organism: Homo sapiens
Source: Harmonizome dataset COSMIC Cell Line Gene CNV Profiles
Set type: cell line
Association: gene-cell line associations by copy number variation of gene across cell lines
Measurement: copy number variation by microarray

High copy number (347):
BPIFB2, MAPRE1, BPIFB3, BPIFA1, BPIFB4, SUN5, BPIFB6, DNMT3B, BPIFA2, BPIFA3, BPIFA4P, COMMD7, MLLT10P1, BPIFB1, CDK5RAP1, FRG1BP, LOC149950, DHX35, ACTR5, SACK1D, PPP1R16B, SLC32A1, C20orf203, EMILIN3, LOC339568,
DSN1, PLCG1, ZHX3, LPIN3, SNTA1, ADIG, XKR7, E2F1, TLDC2, RAB5IF, SAMHD1, NDRG3, KIF3B, MAFB, SLA2, TTI1, ACTL10, MTCL2, TGIF2-RAB5IF, TOP1, MROH8, CHMP4B, PDRG1, TTLL9, VSTM2L,
ARHGAP40, ASXL1, RBL1, CCM2L, NECAB3, TGIF2, C20orf144, MYL9, PLAGL2, CTNNBL1, CBFA2T2, ERGIC3, NFS1, RPRD1B, DLGAP4, PXMP4, TSPYL3, TM9SF4, SPAG4, DUSP15, FOXS1, MANBAL, LOC100287792, MYLK2, GHRH,
ROMO1, TGM2, CPNE1, CHD6, ZNF341, POFUT1, FER1L4, RPN2, HCK, RBM12, LINC00489, SRC, EPPIN, ZSWIM3, WFDC13, WFDC10A, SNHG17, KIAA1755, RBM39, SPINT3, ZSWIM1, ACOT8, EPPIN-WFDC6, UBE2C, DNTTIP1,
WFDC10B, SNORA71D, MMP9, ASIP, LBP, SNX21, WFDC11, RALY, EIF2S2, PCIF1, SPINT4, SNHG11, SNORA71C, NEURL2, WFDC8, RALGAPB, NORAD, WFDC9, SNORA71A, SNORA71B, PLTP, MIR4755, ZNF335, WFDC3, WFDC6,
BPI, AAR2, EPB41L1, SPATA25, TNNC2, CTSA, WFDC2, GDF5, SYS1-DBNDD2, SACK1C, EIF6, SYS1, CEP250, TP53TG5, MMP24, CNBD2, SDC4, MATN4, DBNDD2, GDF5-AS1, PIGT, RBPJL, TPX2, C20orf173, PROCR,
MMP24OS, SCAND1, PHF20, EDEM2, RBM38, SLC35H1, NNAT, SLPI, TRPC4AP, NCOA5, RAE1, SPO11, CD40, MTRNR2L3, MKRN7P, BLCAP, AHCY, ELMO2, PTPRT, ZNF334, MIR499A, MIR499B, MIR4325, CDH22, SLC12A5,
FAM209B, DEFB121, STK4, OCSTAMP, PI3, SLC2A10, COX4I2, RTF2, BMP7, MYH7B, FAM209A, WFDC12, HM13, KCNS1, LINC00028, DEFB119, DEFB118, DEFB115, DEFB116, MIR3616, DEFB124, SLC13A3, SCARNA15, CTCFL, ID1,
SEMG1, SEMG2, GSS, GCNT7, STK4-DT, TP53RK, PCK1, DEFB123, ACSS2, REM1, WFDC5, ZBP1, BCL2L1, MIR3193, MIR4532, MIR5095, HM13-AS1, DEFB122, PREX1, LINC00494, MIR1257, KCNB1, NCOA6, MIR646HG, CDH26,
CSE1L, TFAP2C, CIMIP1, SYCP2, GGT7, RAB22A, FAM217B, MAP1LC3A, PMEPA1, EDN3, ARFGEF2, TOMM34, AURKA, DYNLRB1, SGK2, MIR4533, HMGB3P1, MIMS2, PPP1R3D, TP53INP2, L3MBTL1, MIR644A, SRSF6, NELFCD, ZMYND8,
LOC100506384, STX16, PPP4R1L, MYBL2, PIGU, PRELID3B, CASS4, R3HDML, PHACTR3, IFT52, RIMS4, CSTF1, PTGIS, KCNK15, OSER1, SLMO2-ATP5E, LOC100131496, PABPC1L, OSER1-DT, ATP5F1E, APCDD1L, ZNFX1, JPH2, TAF4, ZFAS1,
NCOA3, SNORD12, TUBB1, SNORD12C, NPEPL1, STAU1, APCDD1L-DT, ITCH, ZNF831, SNORD12B, ADA, GTSF1L, EYA2, DDX27, YWHAB, GNAS, VAPB, CTSZ, CCN5, SLC9A8, SULF2, B4GALT5, PEDS1-UBE2V1, MIR296, TOX2,
LINC01620, SPATA2, MIR298, FITM2, TTPAL, MIR3646, SNAI1, HNF4A, GDAP1L1, GNAS-AS1, PEDS1, UBE2V1, RNF114, SERINC3, PKIG, MC3R, CEBPB, CDH4, BCAS4, MIR645, DPM1, KCNG1, PARD6B, MOCS3, ADNP,
RIPOR3, SNORD56, MIR3194, ATP9A, SALL4, PTPN1, NFATC2, CBLN4, ZFP64, DOK5, CYP24A1, TSHZ2, MIR4756, ZNF217, SUMO1P1, BCAS1, PFDN4, FGF10, NNT, CCAT1, POU5F1B, SNORD112

Low copy number (8):
KNG1, ME2, ELAC1, SPATA31A6, SMAD4, CFHR3, CFHR1, BTNL3

Gene list: HS766T
Human pancreatic cancer cell line. (BRENDA Tissue and Enzyme Source Ontology, BTO_0003267)
